Disease: Ehlers-Danlos syndrome classic-like 2
Species: Caenorhabditis elegans
Database: Alliance of Genome Resources disease annotations
Description: An Ehlers-Danlos syndrome that has material basis in homozygous or compound heterozygous mutation in the AEBP1 gene on chromosome 7p13 and that is characterized by severe joint and skin laxity, osteoporosis involving the hips and spine, osteoarthritis, soft redundant skin that can be acrogeria-like, delayed wound healing with abnormal atrophic scarring, and shoulder, hip, knee, and ankle dislocations.
Identifier: DOID:0080732
Synonyms: AEBP1-related condition; AEBP1-related disorders; EDSCLL2
Parent terms: is a autosomal recessive disease; is a Ehlers-Danlos syndrome
Evidence codes: IEA electronic annotation

Associated genes (2):
- cpd-2 (Peptidase M14 domain-containing protein): implicated via orthology, IEA based on AEBP1 (Hsa)
- egl-21 (Carboxypeptidase E): implicated via orthology, IEA based on AEBP1 (Hsa)
